Organism: Xenopus laevis
Source: Xenbase phenotype annotations

Genes whose perturbation gives this phenotype (10):
- ctdsp2.L (CTD small phosphatase 2 L homeolog): mRNA injection PMID:11784023
- ctdsp2.S (CTD small phosphatase 2 S homeolog): mRNA injection PMID:11784023
- ripply3.L (ripply transcriptional repressor 3 L homeolog): mRNA injection PMID:26544673
- ripply3.S (ripply transcriptional repressor 3 S homeolog): mRNA injection PMID:26544673
- smad2.L (SMAD family member 2 L homeolog): mRNA injection PMID:11784023
- smad2.S (SMAD family member 2 S homeolog): mRNA injection PMID:11784023
- smad7.L (SMAD family member 7 L homeolog): mRNA injection PMID:11784023
- smad7.S (SMAD family member 7 S homeolog): mRNA injection PMID:11784023
- wnt8a.L (Wnt family member 8A L homeolog): mRNA injection PMID:22304967; mRNA injection PMID:11784023
- wnt8a.S (Wnt family member 8A S homeolog): mRNA injection PMID:22304967; mRNA injection PMID:11784023

Phenotype: obsolete duplicated dorsal-ventral axis
Identifier: XPO:0115825
